# Van Maldergem syndrome 2

Organism: Xenopus tropicalis
Source: Alliance of Genome Resources disease annotations
Evidence codes: IEA electronic annotation

A Van Malergem syndrome that has material basis in homozygous or compound heterozygous mutation in the FAT4 gene on chromosome 4q28.

Associated genes (1):
- fat4 (FAT atypical cadherin 4): implicated via orthology, IEA based on FAT4 (Hsa), ft (Dme)

Identifier: DOID:0080586
Synonyms: VMLDS2
Parent terms: is a Van Maldergem syndrome
